Organism: Homo sapiens
Source: Enrichr library WikiPathways 2024 Human
Set type: genes taking part in a curated pathway
Resource: https://www.wikipathways.org/

Genes (9):
- SLC1A1 (solute carrier family 1 member 1)
- CLTRN (collectrin, amino acid transport regulator)
- SLC3A2 (solute carrier family 3 member 2)
- SLC36A2 (solute carrier family 36 member 2)
- SLC7A7 (solute carrier family 7 member 7)
- SLC6A20 (solute carrier family 6 member 20)
- SLC6A19 (solute carrier family 6 member 19)
- SLC7A9 (solute carrier family 7 member 9)
- SLC3A1 (solute carrier family 3 member 1)

Gene set: Amino Acid Transport Defects IEMs WP5029
